IkappaB kinase complex
Xenopus tropicalis, Gene Ontology annotations

A trimeric protein complex that phosphorylates inhibitory-kappaB (I-kappaB) proteins. The complex is composed of two kinase subunits (alpha and beta) and a regulatory gamma subunit (also called NEMO). In a resting state, NF-kappaB dimers are bound to inhibitory IKB proteins, sequestering NF-kappaB in the cytoplasm. Phosphorylation of I-kappaB targets I-kappaB for ubiquitination and proteasomal degradation, thus releasing the NF-kappaB dimers, which can translocate to the nucleus to bind DNA and regulate transcription.

Identifier: GO:0008385
Synonyms: heterotrimeric IKK complex; IKK complex; trimeric IKK complex
Parent terms: is a serine/threonine protein kinase complex; part of cytosol
Aspect: cellular component
Evidence codes: IBA biological aspect of ancestor

Genes annotated directly (3):
- chuk (component of inhibitor of nuclear factor kappa B kinase complex): part of, IBA
- ikbkb (inhibitor of kappa light polypeptide gene enhancer in B-cells, kinase beta): part of, IBA
- ikbkg (inhibitor of nuclear factor kappa B kinase subunit gamma): part of, IBA
